D-423MG
Homo sapiens, Enrichr library DepMap CRISPR GeneDependency CellLines 2023

Set type: genes whose CRISPR knockout reduces the fitness of a cancer cell line
Resource: https://depmap.org/

Genes (718):
CHD1, ATP5ME, NDUFB1, NPM3, HSPA13, CRYGD, MTERF4, CDC42SE1, MRE11, ATG9A, MATR3, FOSL2, ANKRD11, FUBP1, ZNF593, NDUFAF4, DPH1, JAZF1, LIAS, PTDSS1, WDR36, FBXO42, ERAL1, POU5F1, ACTR5,
MFN1, METTL1, SETDB1, CNOT7, TRIP12, RFK, SPRR1A, ALOX5, RRN3, SPRR1B, BRAP, BRMS1, ERCC6L, EIF5B, H3-4, FANCE, DHODH, COA7, FAF2, SLX4, NISCH, NDUFAF3, PDCD5, PRADC1, MCTS1,
ADPRS, MMP10, DHX35, PAPOLA, MED16, PTGES3L, MRPL40, RARS2, MRPL28, NDUFB11, FOXC2, SNAP29, SH3BGRL2, RBBP7, RAB18, IVNS1ABP, BRWD3, PCYOX1L, LARS2, PTAR1, TFAP4, INTS15, PRORP, EMC2, PTK2,
SETD1B, CTDNEP1, PHF12, MMGT1, BRPF1, MTG1, NAA35, CYP27B1, MED25, MMP23B, IKBKG, BMAL1, MRPL46, MRPL14, GCSH, SLC4A5, GTPBP8, TRMT10C, GRN, RPL15, PCED1B, ERG, MRPS18C, ZNF225, TIPARP,
PCM1, LARP1, ESYT1, BLM, PACS1, BBLN, MRPL54, TAF6L, PRRC2A, SLC6A8, EMC4, ANKRD52, EPOP, STN1, ZNF638, UBA5, NDUFC1, B4GALNT1, EBF1, MRPS9, ZFC3H1, RPRD1B, MAPRE1, RNF168, MRPL50,
FANCM, MRPL15, PSTK, EBPL, PIN1, TAF3, MRPS31, MAD1L1, SCYL1, ATF7IP, CHD8, SRSF9, UQCC2, NDUFA9, MIPEP, PPP2R2A, RNASEK, UBE4B, NDUFB8, VMAC, ADAT2, FARS2, RCC1L, NOA1, DET1,
PPY, KIF5A, MYO1H, GTF2H5, IER3IP1, HARS2, FOS, TRAF2, YAP1, GATC, BSN, NDUFA3, MICALL1, FOXRED1, USP19, MICB, ARHGAP11A, CCNC, ATP5PO, PTCD1, COQ5, PAK2, FERMT2, CCND3, SLC16A11,
HJV, HSF1, RBM15, FH, FCGR1A, CCR1, MPHOSPH8, FASTKD5, IBA57, ASIC1, PTMS, LAMTOR1, SLC4A7, ADAMTSL4, TM2D3, RPP25L, ZNF91, INTS4, NSMCE1, CS, RBIS, MRPS15, MRPL3, UBE2Z, MRPS18B,
RHOF, FZR1, AARS2, EARS2, IFI35, SLF2, TRUB2, NME6, SSH1, NDUFV1, QRSL1, MRPL23, CUL2, RAB7A, MCMBP, STXBP3, SCO2, SETD5, CBFB, PDE12, GEN1, SLC25A26, LGI1, SPATA17, NUBPL,
PSMF1, KLHL9, MLX, MED19, TSC22D2, STX4, RIDA, LCE1F, VPS52, YJEFN3, PFKFB4, AVIL, UBE2O, MTFMT, SLC25A1, EEF1AKMT3, RPL35A, UMPS, TIMMDC1, MRPL9, CSK, LCMT1, KRTAP13-3, ANKRD34A, UBR5,
TM2D1, SLIRP, MAFG, N4BP2, MRPS2, MTRF1L, RTP3, PPHLN1, RNF31, GRSF1, SLC31A1, MRPS25, COX11, C1QBP, LAMTOR4, KIF22, ZRANB2, MPHOSPH6, DNAJC13, POLR1G, SLC25A51, BANK1, ESPN, ATXN7L3, UGP2,
OTUD5, GANAB, MRPL19, MRPS27, BRCA1, FIS1, ALKBH1, NDUFS2, DMRTA2, CSTF2, PDCL, H4C9, MRPL44, CDK13, SCO1, BCAR1, SLC44A3, SLC25A36, LUC7L2, RPL36A, TAOK3, AGAP2, CABP4, DNAJC2, NGRN,
ITGAV, DDX28, TKT, NARS2, SUMO2, HNF1B, DMAC2, NDUFB5, CENPP, KCTD10, C16orf86, PRR22, SMCHD1, COX6B1, MRPS26, TUFM, RPIA, RMND1, MPP2, NDUFA5, CEP85, DLST, KRT8, DCPS, SDHB,
SEL1L, ICE2, ANKRD22, TGM1, EEFSEC, ATPAF2, VPS4A, CCDC43, TSPAN31, MIB1, UGT2B28, POGZ, PRDM10, RIMKLB, MIEN1, ACKR4, NCKAP1, FAM50A, BRD2, MAP1LC3B2, NAV1, MAEA, PDSS1, NDUFA13, NUP58,
H2AC8, TAS2R50, HOXB7, DOLK, YIPF5, UBIAD1, RPL23A, DDX1, NPM1, COX10, MRPS35, UBA6, SET, HCCS, RBFA, MRPL47, TFB1M, BAP1, H1-3, ATP13A1, COA5, CCDC137, FBLIM1, ZNF839, PYURF,
LENG9, MIOS, RHOG, UGT2B11, MECR, ZFP36L1, TEFM, BLTP2, ISCA1, PIGV, ARMC5, ANKRD39, TEDC1, H2AC7, TMEM242, AURKAIP1, PDCL3, AHSA1, MRPS28, RPL6, MRPL42, SLC16A1, DTX3, HIGD2A, NDUFAF7,
DLD, ECSIT, ZNF511, PDK2, H3C4, PRKRIP1, ADAM11, NFE2L2, NDUFB2, ODR4, RELA, LENG1, TJAP1, CFAP410, CABIN1, CENPO, ACAD9, DDX39A, SLC44A2, KDSR, ARPC2, MRPL16, RFXANK, ATP5PF, NDUFB6,
TWNK, PAXIP1, PFDN4, TIMM50, KRTAP5-3, MRM3, KLF10, BCS1L, BARD1, RMI2, PPIH, COX18, MTCH2, RB1CC1, HUS1, CYC1, ADAM32, SURF4, SELENOK, VPS36, NDUFA8, PIK3CD, SREK1IP1, NDUFS1, LAGE3,
ARHGEF9, ABAT, MRPL12, MORC2, ATXN2, GJC1, ORC2, NRDC, EXOC2, SEPHS2, POLG, TADA1, RPL13A, GTPBP10, MARK2, ORM1, MAP2K7, ACOT4, RRAGA, ADH5, KCND3, NSMCE4A, CDH17, NCOA5, ART3,
RPL7L1, MRPL18, COX6C, COQ3, MRPL22, TMEM273, KDM1A, SNRPD3, ANKRD23, CDS2, RPUSD3, WDR59, RPS2, MRPS6, COX4I1, AUP1, CTDSP2, PTPN1, ATG14, METTL17, AP1S2, UFL1, DICER1, PIK3R4, LCE3A,
FASN, KL, GCN1, CAPS2, SATL1, TAF4, OS9, VCL, SDHA, INTS14, SOX10, H3C12, MED24, NDUFS7, WAPL, EIF2AK4, ARID5A, GADD45GIP1, STARD7, LAMTOR5, POLG2, NFE2L3, YWHAZ, UQCRB, PABPC4,
COG2, NFRKB, GABARAP, SEPSECS, GON7, MRPL2, TRIP13, CHST8, INHBE, NUP188, ATP5MG, MRPL1, FNDC3B, ZC3H10, EEF1A1, FDX1, DENND5A, RTN4IP1, SLC25A10, COQ2, DMAC1, SMARCD1, UBE3D, MRPL48, ACSL3,
COA3, LIG3, MRPL13, MRM2, NRTN, CAD, KDM8, ZFX, YTHDF2, SSBP1, WARS2, MRPL58, POGK, ITPK1, WDR70, KNTC1, DNLZ, PARS2, COA6, DAZAP1, RBM4, KCNJ9, RPUSD4, ATP5MK, CXXC1,
NDUFA6, GLRX5, FLCN, MRPL52, VPS53, REST, ILK, MEMO1, TMEM167A, SLC25A28, DARS2, NSMCE2, GOLT1B, TLN1, EFHC1, ADAT3, STEEP1, FBXO24, LENG8, EGLN1, CCNP, RPRD2, CLUH, DSCC1, BRD7,
DYNC1I1, NFKBIE, STT3A, PTRH2, DHX30, METTL23, LMNA, NOS1AP, KRTAP19-7, AMY2A, MYG1, VMA21, TBX3, XAGE3, BSCL2, ITGB5, MRPL11, ENO2, ISOC2, ARID1A, TUBB2B, GPATCH3, YPEL1, SSR3, NDUFA2,
AIF1, KLHDC8A, H3C7, CASC3, EGLN2, VPS16, STAT3, CWC25, DPH2, UBC, DHX29, C2orf76, GGNBP2, MRPL17, NDUFB4, DPH6, MRPL51, GFM1, CCDC6, AK3, RBM33, TSEN34, MRPS17, RPS10, RTL5,
LCE2C, UQCRQ, RUNX2, MED7, DHRS4, ZMYND8, LZIC, H4C3, ABHD11, TOMM70, C11orf42, FCRL4, LRRC37B, GPR75, HLA-C, TMEM126B, NPEPPS, PABIR1, TAF13, RAD23A, WDR83OS, NDUFA10, APC2, GPAA1, XYLT2,
RPSA, NFKBIB, SOCS3, HSD17B10, IRF2BP2, RNF40, COXFA4, CYS1, ZNF730, STK11, MAST2, C2orf68, MYO15A, MAP3K7, MRPS30, NDUFA1, RPL21, CR1L, C9orf78, NSUN4, GON4L, MRPL20, TRMT61A, CITED1, TIPRL,
EFR3A, TEKT2, SLC25A19, SAMHD1, MAP3K11, CHTF8, RSAD1, CNIH4, CIART, TRAF6, COX5B, CA5A, PPA2, NT5E, DPM3, CARS2, TRMT6, RALYL
